Lymphatic Metastasis
Homo sapiens, DisGeNET, curated associations

UMLS: C0024232
Class: Neoplastic Process

Associated genes (26):
- ERBB2 (erb-b2 receptor tyrosine kinase 2): score 0.34; CTD; 1 papers
- STAT3 (signal transducer and activator of transcription 3): score 0.33; CTD; 1 papers
- MET (MET proto-oncogene, receptor tyrosine kinase): score 0.32; CTD; 1 papers
- ANXA1 (annexin A1): score 0.31; CTD; 1 papers
- AQP3 (aquaporin 3 (Gill blood group)): score 0.31; CTD; 1 papers
- BRAF (B-Raf proto-oncogene, serine/threonine kinase): score 0.31; CTD; 1 papers
- CDKN2A (cyclin dependent kinase inhibitor 2A): score 0.31; CTD; 1 papers
- MTOR (mechanistic target of rapamycin kinase): score 0.31; CTD; 1 papers
- SFN (stratifin): score 0.31; CTD; 1 papers
- TSHR (thyroid stimulating hormone receptor): score 0.31; CTD; 1 papers
- MSLN (mesothelin): score 0.31; CTD; 1 papers
- ING4 (inhibitor of growth family member 4): score 0.31; CTD; 1 papers
- CCNH (cyclin H): score 0.30; CTD; 1 papers
- GRIK2 (glutamate ionotropic receptor kainate type subunit 2): score 0.30; CTD; 1 papers
- KISS1 (KiSS-1 metastasis suppressor): score 0.30; CTD; 1 papers
- MT1A (metallothionein 1A): score 0.30; CTD; 1 papers
- SHBG (sex hormone binding globulin): score 0.30; CTD; 1 papers
- SOD2 (superoxide dismutase 2): score 0.30; CTD; 3 papers
- TP53BP1 (tumor protein p53 binding protein 1): score 0.30; CTD; 1 papers
- RASSF2 (Ras association domain family member 2): score 0.30; CTD; 1 papers
- FOXP1 (forkhead box P1): score 0.30; CTD; 1 papers
- ANGPTL4 (angiopoietin like 4): score 0.30; CTD; 1 papers
- LRRC59 (leucine rich repeat containing 59): score 0.30; CTD; 1 papers
- TRMT11 (tRNA methyltransferase 11): score 0.30; CTD; 1 papers
- MACIR (macrophage immunometabolism regulator): score 0.30; CTD; 1 papers
- SLC22A10 (solute carrier family 22 member 10 (gene/pseudogene)): score 0.30; CTD; 1 papers
